Organism: Homo sapiens
Source: Harmonizome dataset GeneRIF Biological Term Annotations
Set type: biological term
Association: gene-biological term associations from literature-supported statements describing functions of genes
Measurement: association by literature curation

Genes (200):
EWSR1, S100A4, BRAF, CTSL, GHRL, UGT1A1, CXCL16, ANGPT1, HSPA5, PCBD1, POU5F1, MMP9, IGFBP1, FBLN5, CCL20, PGAP3, TACR2, GCLC, IGF1, CXCL1, LDLR, HSPBP1, ELN, PPARG, CAV1,
NPR3, COMT, GRN, RNASE3, ALDH3A2, MAPT, SPP1, MAPK14, LEPR, LGALS3, MCL1, PODXL, CXCL12, DRD2, ICAM1, DKK1, KIR2DS4, NCR3, EGFR, F2, FCGR2A, VWF, SOD2, ACADM, CXCR3,
HTR2A, NFKBIA, C9orf72, PKM, TERT, TNFRSF9, SPARC, LILRB5, ACE, MIF, MTOR, CHUK, PRKAA1, ESR1, GFER, PDX1, SOX2, EMX1, PDE10A, ATP7A, IL15RA, HMOX1, PRKAB1, IL1B, PPARA,
GNPTAB, HTR2C, NPPA, PAX6, GDF3, PCSK1, PLOD3, CCL2, TRPV2, CCN2, MBL2, CDKN2A, KDR, BAX, ZG16B, TRPV4, PLAU, ANGPT2, ACHE, STAT3, IGFBP7, FGF2, VEGFA, MAGEB1, THBD,
MAGEB2, TEK, CROT, CYP2E1, RHBDL2, SLC15A2, SULT1A1, APOA1, AKT1, CCL5, CMA1, APP, ALB, RAB5A, ITGAX, PGLYRP1, JAG1, TP53, SNCA, HIF1A, IL10, CST3, FLI1, GPHA2, TGFA,
BST2, IL6, NFKB1, HGF, MMP2, RUNX2, EDN1, PTHLH, BCO1, IBSP, BGLAP, HNF1A, NRG1, SMOC1, RAB7A, DRD1, VEGFD, NEFM, MEGF10, CTSD, CXCL8, HSPA4, MAPK3, CITED2, HMGB1,
CASP3, SERPINA10, GPHB5, MLST8, SLC40A1, NPTX2, IDE, SLC4A5, MUC16, TGFB3, PTPA, CDKN1A, IL15, CASR, PIM2, IDO1, PROZ, GDF9, PCSK2, TMPRSS4, MPL, PCSK9, AOC3, PROCR, KLK7,
MMP12, TNFAIP6, EPO, IKBKB, FBN1, SUMF1, ACKR5, BMP2, RPTOR, ERBB2, F8, BDNF, TNF, FCER1A, ADAM12, BCL2, PPIA, MBOAT4, C3, SELE, MAPK1, LAMC2, VCAN, NOTCH1, TGFB1

Gene list: medium
